# Spinocerebellar tract degeneration

Organism: Homo sapiens
Source: Enrichr library DisGeNET
Set type: genes associated with a disease
Resource: https://www.disgenet.org

Genes (9):
TTBK2, ATXN3, TK2, CACNA1A, BEAN1, PLP1, ATXN2, ATXN1, FXN
